Cell type: Fibroblast, Lung
Species: Homo sapiens
Database: CellMarker 2.0
Cell Ontology: CL:0000057
Papers: Identification of markers that distinguish monocyte-derived fibrocytes from monocytes, macrophages, and fibroblasts. PloS one 2009 (PMID 19834619) | Tissue analyses reveal a potential immune-adjuvant function of FAP-1 positive fibroblasts in non-small cell lung cancer. PloS one 2018 (PMID 29415055) | Cell-surface phenotyping identifies CD36 and CD97 as novel markers of fibroblast quiescence in lung fibrosis. American journal of physiology. Lung cellular and molecular physiology 2018 (PMID 29952218) | Biological heterogeneity and versatility of cancer-associated fibroblasts in the tumor microenvironment. Oncogene 2019 (PMID 30816343) | scRNA-seq assessment of the human lung, spleen, and esophagus tissue stability after cold preservation. Genome biology 2020 (PMID 31892341) | Machine learning uncovers cell identity regulator by histone code. Nature communications 2020 (PMID 32483223) | Single-cell RNA sequencing reveals profibrotic roles of distinct epithelial and mesenchymal lineages in pulmonary fibrosis. Science advances 2020 (PMID 32832598) | Single-cell RNA-seq reveals ectopic and aberrant lung-resident cell populations in idiopathic pulmonary fibrosis. Science advances 2020 (PMID 32832599)
Tissue: Lung
Condition: normal

Marker genes (40):
- CD36 (CD36 molecule (CD36 blood group)): experiment (PMID 29952218)
- PDGFR-alpha: experiment (PMID 29415055)
- SNAI1 (snail family transcriptional repressor 1): experiment (PMID 32483223)
- COL1A2 (collagen type I alpha 2 chain): experiment (PMID 32483223)
- GAS6 (growth arrest specific 6): experiment (PMID 32483223)
- alpha-SMA: experiment (PMID 29952218)
- P4HA1 (prolyl 4-hydroxylase subunit alpha 1): experiment (PMID 32483223)
- MYC (MYC proto-oncogene, bHLH transcription factor): experiment (PMID 32483223)
- COL3A1 (collagen type III alpha 1 chain): experiment (PMID 34049947)
- Desmin: experiment (PMID 29952218)
- MIF (macrophage migration inhibitory factor): experiment (PMID 32483223)
- ACTA2 (actin alpha 2, smooth muscle): experiment (PMID 34049947)
- KMT2B (lysine methyltransferase 2B): experiment (PMID 32483223)
- a-SMA: review (PMID 30816343)
- PTPN13 (protein tyrosine phosphatase non-receptor type 13): reported as FAP-1; experiment (PMID 29415055)
- VIT (vitrin): experiment (PMID 32832599)
- TWIST2 (twist family bHLH transcription factor 2): experiment (PMID 32483223)
- PDGFR-beta: experiment (PMID 29415055)
- THY1 (Thy-1 cell surface antigen): reported as CD90; experiment (PMID 19834619)
- COL1A1 (collagen type I alpha 1 chain): experiment (PMID 32483223, 33083004, 34049947)
- FBN1 (fibrillin 1): experiment (PMID 32832599)
- ADGRE5 (adhesion G protein-coupled receptor E5): reported as CD97; experiment (PMID 29952218)
- FBLN2 (fibulin 2): experiment (PMID 32832599)
- TOPORS (TOP1 binding arginine/serine rich protein, E3 ubiquitin ligase): reported as LUN; experiment (PMID 32832598)
- GSN (gelsolin): experiment (PMID 32483223)
- PDGFRB (platelet derived growth factor receptor beta): experiment (PMID 32832599)
- Vimentin: experiment (PMID 29415055)
- PDGFRA (platelet derived growth factor receptor alpha): experiment (PMID 31892341, 32483223)
- VCAN (versican): experiment (PMID 31892341)
- CDKN1A (cyclin dependent kinase inhibitor 1A): experiment (PMID 32483223)
- S100A4 (S100 calcium binding protein A4): experiment (PMID 32483223)
- DKK3 (dickkopf Wnt signaling pathway inhibitor 3): experiment (PMID 32483223)
- PLIN2 (perilipin 2): experiment (PMID 32832598)
- TCF21 (transcription factor 21): experiment (PMID 32483223)
- VIM (vimentin): experiment (PMID 32483223)
- PRRX1 (paired related homeobox 1): experiment (PMID 32483223)
- CCN2 (cellular communication network factor 2): reported as CTGF; experiment (PMID 32483223)
- OSR1 (odd-skipped related transcription factor 1): experiment (PMID 32483223)
- CD34 (CD34 molecule): experiment (PMID 32832599)
- DDR2 (discoidin domain receptor tyrosine kinase 2): experiment (PMID 32483223)
